Organism: Schizosaccharomyces pombe
Source: PomBase single-locus phenotype annotations

Genes whose perturbation gives this phenotype (1):
- vma1 (V-type ATPase V1 domain-containing subunit A): vma1+ (wild_type, Overexpression, microscopy) PMID:23521895

Phenotype: delayed onset of age-related vacuolar changes
A cell phenotype in which changes in vacuolar morphology or function associated with cell aging begin later than normal. As cells age, vacuoles become fragmented and vacuolar acidity decreases. In a mutant, these changes may occur to a lesser extent as well as later than in wild type.
Identifier: FYPO:0003879
Synonyms: delayed age-related vacuolar changes; delayed onset of age-related vacuole changes; delayed onset of vacuolar changes during cell aging
Parent terms: is a abnormal cell phenotype
